# Tendinopathy

Organism: Homo sapiens
Source: Enrichr library DisGeNET
Set type: genes associated with a disease
Resource: https://www.disgenet.org

Genes (29):
ABO, ACAN, ADAMTS3, ADAMTS4, BGN, BMP4, BMP6, CASP8, COL1A1, COL5A1, FGF10, FGF3, IL33, LMO2, MMP1, MMP3, MMP8, MMP9, MPP7, NOS2, NOS3, PTGER4, SMARCD1, TAC1, TIMP2,
TNC, TP53, TRABD, VCAN
